BMX-IN-1
Homo sapiens, KEA3, KinomeScan library

Content: kinases bound by a drug in KINOMEscan assays

Kinases bound (42):
ABL1 AKT1 BLK BMP2K BMPR2 BMX BTK CDK19 CDK7 CLK2 EGFR ERBB2 ERBB4 FGFR3 GAK IRAK3 ITK JAK3 KPCD MAP3K20 MAPK10 MAPK8 MK09 MP2K4 MP2K7
MTOR PI42C PI4KB PIK3C2B PIK3C2G PIK3CA PIK3CB PIK3CG PIP5K1C PKNB RET RIOK1 RIOK2 SBK1 STK16 TEC TXK
